palmoplantar keratoderma and congenital alopecia 1
Xenopus tropicalis, Alliance of Genome Resources disease annotations

An ectodermal dysplasia characterized by autosomal dominant inheritance of severe hyperkeratosis, congenital alopecia, and in some patients nail anomalies that has material basis in heterozygous mutation in GJA1 on 6q22.31.

Identifier: DOID:0111244
Synonyms: autosomal dominant palmoplantar hyperkeratosis and congenital alopecia; autosomal dominant palmoplantar keratoderma and congenital alopecia; keratoderma-hypotrichosis-leukonychia totalis syndrome; palmoplantar keratoderma and congenital alopecia, Stevanovic type; PPKCA1; PPK-CA, Stevanovic type
Parent terms: is a physical disorder; is a ectodermal dysplasia; is a Alopecia Congenita Keratosis Palmoplantaris
Evidence codes: IEA electronic annotation

Associated genes (1):
- gja1 (gap junction protein alpha 1): implicated via orthology, IEA based on GJA1 (Hsa)
